Malignant Hypertension
Homo sapiens, DisGeNET, all sources

UMLS: C0020540
Class: Disease or Syndrome

Score 0.3 or more (3):
AGT, REN, CYP17A1

Score below 0.1, mostly text-mined (20):
AGTR1 ACE CYP1A1 CFH MAT2B TXNRD3 ADM ANGPT2 ATM VPS51 CHGA HLA-A IL2RA IL11 ISG20 THBD SLC33A1 ADAMTS13 CABIN1 PGR-AS1
